GO term: tRNA C3-cytosine methylation
Species: Homo sapiens
Database: Gene Ontology annotations
Description: The process whereby a cytosine in a tRNA is methylated at position 3 of the cytosine.
Identifier: GO:0106217
Parent terms: is a tRNA methylation
Aspect: biological process
Evidence codes: IBA biological aspect of ancestor; IDA direct assay; IMP mutant phenotype

Genes annotated directly (4):
- SARS1 (seryl-tRNA synthetase 1): involved in, IDA PMID:38918637
- METTL6 (methyltransferase 6, tRNA N3-cytidine): involved in, IDA PMID:38918637
- DALRD3 (DALR anticodon binding domain containing 3): involved in, IMP PMID:32427860; IMP PMID:39482881; IBA
- METTL8 (methyltransferase 8, tRNA N3-cytidine): involved in, IDA PMID:34774131; IDA PMID:35017528

Complexes and other annotated entities (1):
- tRNA (cytosine(32)-N(3))-methytransferase complex: involved in, IDA PMID:38918637
